# Pcv5 neuroblast

Organism: Drosophila melanogaster
Source: FlyBase phenotype annotations (phenotypic class, or the anatomical structure affected)

Neuroblast 5 of the ventral central protocerebrum.

Genes whose perturbation gives this phenotype (1):
- vnd (ventral nervous system defective): vnd<6> (embryonic stage 11) PMID:17038517

Identifier: FBbt:00006002
Parent terms: is a ventral central protocerebral neuroblast
